GO term: protein-N-terminal amino-acid acetyltransferase activity
Species: Xenopus laevis
Database: Gene Ontology annotations
Description: Catalysis of the reaction: acetyl-CoA + an N-terminal L-alpha-aminoacyl-[protein] = CoA + H+ + N-terminal Nalpha-acetyl-L-alpha-aminoacyl-[protein].
Identifier: GO:0004596
Synonyms: acetyl-CoA:peptide alpha-N-acetyltransferase activity; acetyl-CoA:peptide nalpha-acetyltransferase activity; nalpha-acetyltransferase activity; peptide alpha-N-acetyltransferase activity; protein N-terminal acetyltransferase activity
Parent terms: is a protein N-acetyltransferase activity
Child terms with annotated genes: protein N-terminal-methionine acetyltransferase activity (7); tubulin N-terminal-methionine acetyltransferase activity (1); protein N-terminal-serine acetyltransferase activity (2)
Aspect: molecular function
Evidence codes: IEA electronic annotation; ISS sequence or structural similarity

Genes annotated directly (2):
- naa50.S (N(alpha)-acetyltransferase 50, NatE catalytic subunit S homeolog): enables, ISS
- naa30.S (N(alpha)-acetyltransferase 30, NatC catalytic subunit S homeolog): enables, IEA; ISS

Genes annotated directly: enables, IEA (5):
- naa60.L (N(alpha)-acetyltransferase 60, NatF catalytic subunit L homeolog)
- naa10.S (N(alpha)-acetyltransferase 10, NatA catalytic subunit S homeolog)
- naa10.L (N(alpha)-acetyltransferase 10, NatA catalytic subunit L homeolog)
- naa60.S (N(alpha)-acetyltransferase 60, NatF catalytic subunit S homeolog)
- naa30.L (N(alpha)-acetyltransferase 30, NatC catalytic subunit L homeolog)

Further genes annotated to more specific terms (5):
naa20.S naa40.L naa40.S naa50.L nat9.S
